# Cerebro-oculo-facio-skeletal syndrome

Organism: Homo sapiens
Source: Enrichr library Rare Diseases GeneRIF ARCHS4 Predictions
Set type: genes associated with a disease
Resource: https://www.ncbi.nlm.nih.gov/gene/about-generif

Genes (200):
ACTN1, ACTN4, AKT1S1, AKT2, ANAPC2, ANKRD52, AP2A1, ASCC2, ATAD3A, ATG2A, ATXN2L, BAG6, BAX, BCAR1, BRAT1, CAPNS1, CARM1, CCDC57, CCDC71, CCDC9, CCDC9B, CD151, CDC34, CDC37, CHERP,
CHPF2, CIC, CIZ1, CLASRP, CNOT3, CPSF1, CSNK1G2, CTB-50L17.10, DAPK3, DCAF15, DDX54, DHX34, DHX37, DNM2, DPP9, DRAP1, DVL1, ENTREP3, EPN1, ERF, FAAP100, FAM157A, FBRS, FBXL19, FKBP8,
FLII, FLNC, GATAD2A, GIPC1, GNB2, GSK3A, HCFC1, HDAC7, HGS, HMGXB3, HNRNPUL1, HSF1, IMPDH1, INPPL1, INTS1, IRAK1, IRF2BP1, KHSRP, KLF16, KMT2B, KRT24, LMNB2, LONP1, LRCH4, LRFN4,
LRWD1, LZTS2, MAP2K2, MAP2K7, MAVS, MBD3, MED15, MED16, MGRN1, MNT, MRPL4, MSLN, MVP, MYBBP1A, NACC1, NCKAP5L, NCLN, NCOR2, NDOR1, NELFB, NFKBIB, NIBAN2, NPLOC4, NPRL3, PACS1,
PDLIM7, PHOSPHO1, PHRF1, PIEZO1, PIGQ, PKMYT1, PKN1, PNPLA6, POLD1, POLRMT, POMGNT1, PPM1F, PPP1R12C, PPP1R14B, PPP6R1, PRKCSH, PRR12, PRRC2A, PTBP1, PTOV1, PTPN23, PXN, R3HDM4, RANGAP1, RARA,
RAVER1, RBM42, REXO1, RHOT2, RIN1, RNH1, RP11-206L10.2, RPS6KA4, RPTOR, SAMD4B, SBNO2, SCAF1, SCAMP4, SCRIB, SENP3, SETD1A, SF3A2, SH3BP5L, SHARPIN, SHC1, SHKBP1, SIRT7, SLC12A4, SLC12A9, SLC16A3,
SLC25A39, SLC39A13, SLC4A2, SMG9, SORBS3, SPINDOC, SSBP4, STK10, STK11, STRN4, SYDE1, SYMPK, TAB1, TACC3, TAF6, TBC1D10B, TGFB1, THOP1, TMEM250, TMEM259, TNFRSF12A, TOMM40, TONSL, TRIM28, TRIOBP,
U2AF2, UBXN6, UPF1, UPK1B, USP20, VARS1, WDR62, WDR81, WDR90, WDTC1, XAB2, ZC3H18, ZDHHC8, ZFTRAF1, ZNF142, ZNF444, ZNF598, ZNF628, ZNF646, ZNF687, ZNF777, ZNF787, ZNF865, ZNF875, ZYX
